cholesterol binding
Homo sapiens, Harmonizome dataset GO Molecular Function Annotations 2015

Interacting selectively and non-covalently with cholesterol (cholest-5-en-3-beta-ol); the principal sterol of vertebrates and the precursor of many steroids, including bile acids and steroid hormones. (Gene Ontology, GO_0015485)

Link: http://amigo.geneontology.org/amigo/term/GO:0015485
Set type: molecular function

Genes (36):
- ABCA1 (ATP binding cassette subfamily A member 1)
- ABCG1 (ATP binding cassette subfamily G member 1)
- ANXA6 (annexin A6)
- APOA1 (apolipoprotein A1)
- APOA2 (apolipoprotein A2)
- APOA5 (apolipoprotein A5)
- APOC3 (apolipoprotein C3)
- APOD (apolipoprotein D)
- APOE (apolipoprotein E)
- APOF (apolipoprotein F)
- CAV1 (caveolin 1)
- CETP (cholesteryl ester transfer protein)
- CRP (C-reactive protein)
- CYP11A1 (cytochrome P450 family 11 subfamily A member 1)
- NPC1 (NPC intracellular cholesterol transporter 1)
- NPC2 (NPC intracellular cholesterol transporter 2)
- NR1H3 (nuclear receptor subfamily 1 group H member 3)
- OSBP2 (oxysterol binding protein 2)
- OSBPL10 (oxysterol binding protein like 10)
- OSBPL2 (oxysterol binding protein like 2)
- OSBPL3 (oxysterol binding protein like 3)
- OSBPL5 (oxysterol binding protein like 5)
- OSBPL7 (oxysterol binding protein like 7)
- OSBPL8 (oxysterol binding protein like 8)
- PMP2 (peripheral myelin protein 2)
- PROM2 (prominin 2)
- PTCH1 (patched 1)
- SCAP (SREBF chaperone)
- SCP2 (sterol carrier protein 2)
- SOAT1 (sterol O-acyltransferase 1)
- SOAT2 (sterol O-acyltransferase 2)
- STAR (steroidogenic acute regulatory protein)
- STARD3 (StAR related lipid transfer domain containing 3)
- SYP (synaptophysin)
- TSPO (translocator protein)
- TSPO2 (translocator protein 2)
